GO term: peptidoglycan transport
Species: Drosophila melanogaster
Database: Gene Ontology annotations
Description: The directed movement of peptidoglycans, a class of glycoconjugates found in bacterial cell walls, into, out of or within a cell, or between cells, by means of some agent such as a transporter or pore.
Identifier: GO:0015835
Synonyms: murein transport
Parent terms: is a nitrogen compound transport; is a carbohydrate derivative transport
Aspect: biological process
Evidence codes: IMP mutant phenotype

Genes annotated directly (1):
- CG8046 (uncharacterized protein): involved in, IMP PMID:28539433
